GO term: F-actin capping protein complex
Species: Bos taurus
Database: Gene Ontology annotations
Description: A heterodimer consisting of alpha and beta subunits that binds to and caps the barbed ends of actin filaments, thereby regulating the polymerization of actin monomers but not severing actin filaments.
Identifier: GO:0008290
Parent terms: is a protein-containing complex; part of actin cytoskeleton
Aspect: cellular component
Evidence codes: IBA biological aspect of ancestor; IEA electronic annotation

Genes annotated directly (5):
- ADD2 (adducin 2): part of, IEA
- CAPZA1 (capping actin protein of muscle Z-line subunit alpha 1): part of, IEA; IBA
- CAPZA2 (capping actin protein of muscle Z-line subunit alpha 2): part of, IEA; IBA
- CAPZA3 (capping actin protein of muscle Z-line subunit alpha 3): part of, IEA
- CAPZB (capping actin protein of muscle Z-line subunit beta): part of, IEA; IBA
